LINC01977
Homo sapiens, Enrichr library lncHUB lncRNA Co-Expression

Set type: genes whose expression correlates most with the named gene across public RNA-seq samples
Resource: https://amp.pharm.mssm.edu/lnchub/

Genes (100):
ZSCAN16, ARF1, MAGED2, CRIP1, ZBTB12, ELAPOR1, POLR3E, PPM1J, SMIM22, WDR24, TRAPPC5, ZBTB42, GALNT6, DEGS2, KDM4B, TMEM25, WDR90, METTL25B, ATRIP, RGL2, CBX8, CRIP2, CERS6, AGR3, GATA3,
CTPS2, EVL, RHPN1, CIB3, WBP1, COX6C, MZF1, CBX4, AP1M2, LMX1B, TLE3, CCDC24, RUNDC1, PLEKHF2, TRPS1, ZNF239, MLPH, NDUFAF6, E4F1, LRRC56, FOXA1, PRLR, TBC1D9, FSIP1, IFT122,
ARFIP2, PIGQ, EOLA1, PHKG2, DCPH1, ZNF785, ZNF552, HCAR1, IRX5, NBPF4, EFHD1, GFRA1, AFF3, OVOL2, GGPS1, NKAIN1, COG7, CRACR2B, CRABP2, ZNF814, POLR3K, SLC35D4, CFAP92, XBP1, C17orf58,
ZNF497, TMEM9, KLHDC9, PRRT3, TRIM3, HID1, TTC39A, PCP2, NBPF6, PRR5-ARHGAP8, TRIM45, RMND5B, SYNE4, TSPAN13, TTC6, C2orf15, ZNF213, PRR36, INO80B-WBP1, CT62, ELP2, PAFAH1B3, ESR1, TESMIN, ARHGAP8
